# chorioretinal abnormality

Organism: Homo sapiens
Source: Harmonizome dataset HPO Gene-Disease Associations
Set type: phenotype
Association: gene-phenotype associations by mapping disease genes to disease phenotypes
Measurement: association by data aggregation

An abnormality of the choroid and retina. (Human Phenotype Ontology, HP_0000532)

Genes (211):
MERTK, WDPCP, POMK, PROM1, RXYLT1, ABCC6, RHO, BCOR, CLCN2, FGF3, ACTG1, AKT1, TCTN2, MT-TL1, FKRP, PEX12, TBX22, RAB3GAP2, ALMS1, RPE65, TREX1, CASK, MYD88, KRT71, OCRL,
ARL2BP, CDHR1, KDM6A, VHL, CNGA1, CREBBP, CRPPA, NDP, ANK1, PEX19, GCDH, KMT2D, ARL6, TINF2, VCAN, RP2, KIF11, PDE6B, PAX2, AHI1, RLBP1, GNAQ, B9D1, DUX4, CLCNKB,
SMCHD1, ABCA4, PCARE, PEX3, SDHB, FKTN, BAZ1B, PDE6G, RFC2, TMEM67, SALL4, OFD1, CHD7, NOTCH3, DHDDS, CFAP418, CC2D2A, PTEN, IDH3B, BEST1, HCCS, KRT74, NRL, NEK2, BMP4,
KLHL7, TMEM231, SAG, RAB3GAP1, INPP5E, RNF216, TUBGCP6, YAP1, LIMK1, NR2E3, RP9, PEX6, CRB1, LRAT, TTC8, SDHC, CA4, TMEM114, TEAD1, EYS, CERKL, POMGNT2, WASHC5, USH2A, PEX5,
FRG1, SNRNP200, KIZ, B3GALNT2, CAPN5, RAB18, POMT2, TMEM216, GTF2IRD1, CHN1, TFAP2A, SDHD, MT-TE, LARGE1, POMT1, B9D2, CTC1, CNGB1, PEX13, GDF2, CLDN19, SEMA4A, IKBKG, RPGRIP1, NMNAT1,
ELN, CCDC22, CLRN1, PRCD, RBP3, PNPLA6, PRPF4, MAK, ZNF513, TULP1, ENG, POMGNT1, LRP2, DNM2, SMAD4, KRIT1, NF2, CEP290, FAM161A, ZNF423, MKS1, CEP41, FZD4, TUB, VPS13B,
COX7B, TMEM237, IMPG2, PRPH2, FSCN2, ETHE1, IMPDH1, ACTB, PEX26, KLLN, JAG1, SPATA7, RP1, RPGR, C12orf57, COL4A1, CCNQ, MT-TK, GUCA1B, CLIP2, CRYBA4, PEX11B, B3GNT1, CRX, PIK3CA,
LIPH, TBL2, PORCN, RDH12, SIX6, PEX14, RPGRIP1L, NAA10, VSX2, HHAT, PRPF8, PDE6A, SALL1, TOPORS, PEX10, LRP5, PEX1, PEX16, ROM1, PIGL, SLC7A14, PEX2, RS1, RGR, SLC25A15,
SEMA3E, GTF2I, LPAR6, TMEM138, PRPF31, ACVRL1, OAT, TBC1D20, AIPL1, PRPF6, PRPF3

Link: http://compbio.charite.de/hpoweb/showterm?id=HP:0000532
